Gene list: regulation of glycogen metabolic process (GO:0070873)
Species: Drosophila melanogaster
Database: FlyEnrichr library GO Biological Process GeneRIF Predicted zscore
Set type: genes predicted for the term from their co-expression with genes already linked to it

Genes (75):
- chif (chiffon)
- eIF4G1 (eukaryotic translation initiation factor 4G1)
- kis (kismet)
- chico (chico)
- Slik (Sterile20-like kinase)
- Map205 (Microtubule-associated protein 205)
- Sec16 (Secretory 16)
- Chc (Clathrin heavy chain)
- Csk (C-terminal Src kinase)
- mTor (mechanistic Target of rapamycin)
- Pi3K92E (Phosphatidylinositol 3-kinase 92E)
- DCP2 (Decapping protein 2)
- Stat92E (Signal-transducer and activator of transcription protein at 92E)
- Nf1 (Neurofibromin 1)
- Rme-8 (Receptor mediated endocytosis 8)
- Ptp4E (Protein tyrosine phosphatase 4E)
- Wnk (Wnk kinase)
- enok (enoki mushroom)
- PlexB (Plexin B)
- DIP2 (DISCO Interacting Protein 2)
- Smurf (SMAD specific E3 ubiquitin protein ligase)
- rictor (rapamycin-insensitive companion of Tor)
- Polr2A (RNA polymerase II subunit A)
- rno (rhinoceros)
- disp (dispatched)
- E(bx) (Enhancer of bithorax)
- Rok (Rho kinase)
- Fak (Focal adhesion kinase)
- Girdin (girdin)
- PDZ-GEF (PDZ domain-containing guanine nucleotide exchange factor)
- tefu (telomere fusion)
- shn (schnurri)
- Nipped-B (Nipped-B)
- RhoGEF2 (Rho guanine nucleotide exchange factor 2)
- wnd (wallenda)
- Kdm2 (Lysine demethylase 2)
- psq (pipsqueak)
- Dys (Dystrophin)
- gig (gigas)
- PAPLA1 (Phosphatidic Acid Phospholipase A1)
- Dhc64C (Dynein heavy chain 64C)
- AGO1 (Argonaute-1)
- mask (multiple ankyrin repeats single KH domain)
- mle (maleless)
- poe (purity of essence)
- sl (small wing)
- Ptp10D (Protein tyrosine phosphatase 10D)
- Usp7 (Ubiquitin-specific protease 7)
- Sos (Son of sevenless)
- spen (split ends)
- mop (myopic)
- par-1 (par-1)
- PlexA (Plexin A)
- fwd (four wheel drive)
- Ephrin (ephrin)
- sstn (stepping stone)
- Lrrk (Leucine-rich repeat kinase)
- Itpr (Inositol 1,4,5,-trisphosphate receptor)
- Sik3 (Salt-inducible kinase 3)
- hop (hopscotch)
- klar (klarsicht)
- Nup153 (Nucleoporin 153kD)
- Bruce (BIR repeat containing ubiquitin-conjugating enzyme)
- Taf1 (TBP-associated factor 1)
- tud (tudor)
- kug (kugelei)
- Pi3K68D (Phosphatidylinositol 3-kinase 68D)
- scrib (scribble)
- Ubr3 (Ubr3 ubiquitin ligase)
- Ptp69D (Protein tyrosine phosphatase 69D)
- east (enhanced adult sensory threshold)
- Eph (Eph receptor tyrosine kinase)
- jvl (javelin-like)
- babo (baboon)
- Nipped-A (Nipped-A)
